# BL991 (INCENP)

Organism: Homo sapiens
Source: Harmonizome dataset NURSA Protein Complexes
Set type: protein complex
Association: protein-protein complex associations by identification of protein in complex recovered using IP-MS
Measurement: protein complex by immuno-precipitation followed by mass spectrometry

Genes (234):
FKBP15, CLASP1, PIAS2, CLTCL1, GTF2I, SEPTIN2, EIF3CL, MBD5, POLDIP3, DDB1, RARS1, MATR3, HDAC2, SMARCA5, RBMXL1, RBM25, HLTF, GTF3C2, ELAVL1, CKAP5, CNOT1, PCBP1, LMNA, ZFP91, KLHL7,
CBX8, YBX1, RBM14, DNAJA1, ILF2, RFC4, LARS1, GTF3C1, TUBA1B, PRDX2, PAXIP1, HELLS, PTBP1, ACTB, ATG3, ALDOA, DCD, HRNR, CSE1L, DDX21, HNRNPK, PLOD1, ARHGAP6, EP400, ELP2,
SMARCC2, TUBB, DLAT, RPS8, SFPQ, ELP1, SMARCB1, ANKRD40, POLD1, PTP4A1, PUM1, HNRNPF, CHERP, SPTA1, PBRM1, HSP90AA1, DDX3Y, HCFC1, RPRD2, WDR5, C4B, EEF1A1, LRRC10, KPNA1, RPS3A,
HSPA6, TAF6, DHX9, MYH9, RPL3, EEF1A2, PPP1CB, ARHGEF2, SPTAN1, HSPD1, HSPB1, RXRB, HNRNPR, RUVBL1, ATAD5, ACTL6A, RACGAP1, PCBP2, CLTC, DDX5, NUMA1, COPZ1, MKI67, HAUS6, U2AF1,
RFC2, PTK7, HSPA5, SF3A1, ELP4, ELOA, WNK1, KIF11, DNM2, KPNB1, HSPA1B, WASHC2A, TRIM21, CCAR2, HSPA8, KIF5C, EIF3G, MAP1B, KHDRBS1, TPR, EXOSC6, PRPF19, DIAPH3, DDX17, COLGALT1,
RFX1, PATL1, HNRNPU, XPO1, DDX52, NPM1, CLASP2, DDX46, MTREX, DHX33, RCN1, SF3B1, MED1, HNRNPA1, GATAD2A, PRDX4, NOP58, ARCN1, NUP153, ELP6, NELFA, MTA2, ADNP, TRIP13, PIAS4,
PKP3, CDC42BPA, HSPA1L, TARDBP, RPL7A, RPS3, RANGAP1, TANC1, DDX50, NUCLEOLIN, KIF23, RPL7, PPP1CC, PNN, SEPTIN9, RBM10, TUBA3E, EEF1G, CNTN2, RBM39, LARP7, INF2, RPL19, INTS12, MAGED2,
HDAC1, DYNC1H1, TRIM28, ARID2, DSP, TOP2B, RFC1, INTS4, SIN3A, WRNIP1, HNRNPC, RAD50, HSPA9, RFC3, HSP90AB1, DHX15, EIF4A3, SEC14L2, ACTC1, NONO, RPS27A, SF3B2, MAP2K7, EEF1B2P3, VARS1,
ANLN, HSP90B1, RPLP0, CEP170, ECT2, AHNAK, HNRNPA2B1, DIDO1, RPL17P39, USO1, PHF10, ARHGAP21, KIFC1, POLR1G, RPS4Y1, MOB1A, IARS1, RRM2, RBBP5, NOLC1, FUBP1, NDRG1, SMC1A, VIM, SEPHS1,
MRGBP, SMARCA4, FLNA, EPRS1, VPS52, SF3B3, RIF1, HNRNPM, TOP2A
